microRNA set: response to progesterone (GO:0032570)
Species: Rattus norvegicus
Database: miEAA, GO Annotations indirect mature

microRNAs (22):
rno-miR-103-3p, rno-miR-107-3p, rno-miR-144-3p, rno-miR-150-5p, rno-miR-16-5p, rno-miR-17-5p, rno-miR-181c-5p, rno-miR-190a-5p, rno-miR-199a-5p, rno-miR-19b-3p, rno-miR-200a-3p, rno-miR-203a-3p, rno-miR-20a-5p, rno-miR-21-5p, rno-miR-26a-5p, rno-miR-27a-3p, rno-miR-27b-3p, rno-miR-29a-3p, rno-miR-29b-3p, rno-miR-30c-1-3p, rno-miR-30e-5p, rno-miR-344b-1-3p
